visual learning
Homo sapiens, miEAA, miRPathDB GO Biological process mature

microRNAs (7):
- hsa-miR-27a-3p
- hsa-miR-218-5p
- hsa-miR-20a-5p
- hsa-miR-224-5p
- hsa-miR-892b
- hsa-miR-199a-5p
- hsa-miR-199b-5p
